# Retinal Dehydrogenase (NAD+) Activity (GO:0001758)

Organism: Homo sapiens
Source: Enrichr library GO Molecular Function 2026
Set type: genes annotated to a Gene Ontology molecular function
Resource: http://www.geneontology.org/

Genes (9):
AKR1B1, ALDH1A1, ALDH1A3, AKR1C4, ALDH1B1, AKR1B10, AKR1C3, ALDH8A1, ALDH1A2
